AT1G49010 (part 2 of 5)
Arabidopsis thaliana, AGRIS AtRegNet

DAP-seq targets, PMID 27203113, continued:
AT1G77682, AT1G77700, AT1G77730, AT1G77765, AT1G77770, AT1G77800, AT1G77810, AT1G77840, AT1G77890, AT1G77910, AT1G77930, AT1G77932, AT1G77940, AT1G77960, AT1G78010, AT1G78030, AT1G78060, AT1G78095, AT1G78110, AT1G78140, AT1G78170, AT1G78180, AT1G78200, AT1G78250, AT1G78260,
AT1G78265, AT1G78310, AT1G78410, AT1G78450, AT1G78460, AT1G78470, AT1G78476, AT1G78500, AT1G78530, AT1G78720, AT1G78740, AT1G78750, AT1G78760, AT1G78820, AT1G78830, AT1G78850, AT1G78860, AT1G78890, AT1G78910, AT1G78930, AT1G78995, AT1G79020, AT1G79030, AT1G79060, AT1G79075,
AT1G79130, AT1G79190, AT1G79245, AT1G79300, AT1G79520, AT1G79529, AT1G79640, AT1G79720, AT1G79870, AT1G79950, AT1G79990, AT1G80000, AT1G80060, AT1G80120, AT1G80130, AT1G80133, AT1G80150, AT1G80200, AT1G80220, AT1G80290, AT1G80440, AT1G80470, AT1G80540, AT1G80620, AT1G80630,
AT1G80720, AT1G80750, AT1G80780, AT1G80831, AT1G80870, AT1G80890, AT1G80930, AT1G80950, AT1G80960, AT1G80970, AT1G80990, AT2G01023, AT2G01050, AT2G01060, AT2G01070, AT2G01090, AT2G01220, AT2G01240, AT2G01310, AT2G01330, AT2G01400, AT2G01422, AT2G01440, AT2G01460, AT2G01510,
AT2G01560, AT2G01580, AT2G01680, AT2G01755, AT2G01810, AT2G01818, AT2G01840, AT2G01900, AT2G01970, AT2G02050, AT2G02103, AT2G02160, AT2G02370, AT2G02400, AT2G02430, AT2G02440, AT2G02490, AT2G02520, AT2G02590, AT2G02660, AT2G02690, AT2G02730, AT2G02795, AT2G02830, AT2G02835,
AT2G02840, AT2G02880, AT2G02910, AT2G02960, AT2G03080, AT2G03100, AT2G03110, AT2G03140, AT2G03240, AT2G03250, AT2G03280, AT2G03290, AT2G03330, AT2G03460, AT2G03505, AT2G03550, AT2G03560, AT2G03610, AT2G03630, AT2G03650, AT2G03660, AT2G03750, AT2G03790, AT2G03810, AT2G03821,
AT2G03900, AT2G03910, AT2G03913, AT2G03915, AT2G03933, AT2G03937, AT2G03950, AT2G03955, AT2G04031, AT2G04034, AT2G04039, AT2G04042, AT2G04047, AT2G04050, AT2G04063, AT2G04070, AT2G04090, AT2G04100, AT2G04110, AT2G04115, AT2G04135, AT2G04150, AT2G04170, AT2G04180, AT2G04190,
AT2G04200, AT2G04210, AT2G04220, AT2G04235, AT2G04250, AT2G04260, AT2G04280, AT2G04290, AT2G04305, AT2G04360, AT2G04400, AT2G04480, AT2G04490, AT2G04495, AT2G04520, AT2G04540, AT2G04570, AT2G04580, AT2G04625, AT2G04690, AT2G04700, AT2G04750, AT2G04790, AT2G04795, AT2G04820,
AT2G04840, AT2G04865, AT2G04900, AT2G04910, AT2G04925, AT2G05020, AT2G05025, AT2G05030, AT2G05050, AT2G05084, AT2G05090, AT2G05115, AT2G05120, AT2G05150, AT2G05160, AT2G05190, AT2G05200, AT2G05270, AT2G05280, AT2G05290, AT2G05310, AT2G05320, AT2G05330, AT2G05350, AT2G05360,
AT2G05370, AT2G05390, AT2G05410, AT2G05420, AT2G05430, AT2G05435, AT2G05500, AT2G05530, AT2G05570, AT2G05580, AT2G05590, AT2G05600, AT2G05610, AT2G05640, AT2G05642, AT2G05645, AT2G05670, AT2G05680, AT2G05690, AT2G05700, AT2G05752, AT2G05760, AT2G05770, AT2G05780, AT2G05800,
AT2G05801, AT2G05812, AT2G05914, AT2G05920, AT2G05935, AT2G05950, AT2G05960, AT2G05970, AT2G06000, AT2G06002, AT2G06025, AT2G06040, AT2G06045, AT2G06150, AT2G06165, AT2G06166, AT2G06180, AT2G06220, AT2G06230, AT2G06240, AT2G06270, AT2G06285, AT2G06290, AT2G06296, AT2G06420,
AT2G06450, AT2G06500, AT2G06541, AT2G06562, AT2G06570, AT2G06660, AT2G06720, AT2G06760, AT2G06770, AT2G06775, AT2G06810, AT2G06822, AT2G06830, AT2G06840, AT2G06845, AT2G06870, AT2G06875, AT2G06880, AT2G06902, AT2G06904, AT2G06906, AT2G06908, AT2G06912, AT2G06922, AT2G06930,
AT2G06980, AT2G07020, AT2G07090, AT2G07100, AT2G07110, AT2G07140, AT2G07160, AT2G07170, AT2G07180, AT2G07200, AT2G07212, AT2G07220, AT2G07230, AT2G07240, AT2G07280, AT2G07290, AT2G07310, AT2G07320, AT2G07330, AT2G07365, AT2G07395, AT2G07400, AT2G07410, AT2G07420, AT2G07460,
AT2G07486, AT2G07505, AT2G07510, AT2G07530, AT2G07540, AT2G07550, AT2G07570, AT2G07590, AT2G07620, AT2G07660, AT2G07720, AT2G07730, AT2G07744, AT2G07750, AT2G07780, AT2G07788, AT2G07789, AT2G07790, AT2G07880, AT2G08986, AT2G09187, AT2G09388, AT2G09810, AT2G09820, AT2G09830,
AT2G09838, AT2G09850, AT2G09970, AT2G09994, AT2G10000, AT2G10030, AT2G10040, AT2G10110, AT2G10130, AT2G10160, AT2G10165, AT2G10170, AT2G10205, AT2G10237, AT2G10253, AT2G10256, AT2G10260, AT2G10265, AT2G10270, AT2G10290, AT2G10420, AT2G10430, AT2G10450, AT2G10500, AT2G10510,
AT2G10537, AT2G10555, AT2G10570, AT2G10589, AT2G10590, AT2G10600, AT2G10602, AT2G10605, AT2G10610, AT2G10670, AT2G10720, AT2G10760, AT2G10840, AT2G10860, AT2G10870, AT2G10910, AT2G10921, AT2G10940, AT2G10950, AT2G10960, AT2G10970, AT2G10975, AT2G10980, AT2G10990, AT2G11010,
AT2G11020, AT2G11030, AT2G11135, AT2G11165, AT2G11166, AT2G11180, AT2G11190, AT2G11200, AT2G11235, AT2G11270, AT2G11271, AT2G11290, AT2G11320, AT2G11330, AT2G11350, AT2G11370, AT2G11390, AT2G11400, AT2G11410, AT2G11440, AT2G11450, AT2G11460, AT2G11462, AT2G11465, AT2G11530,
AT2G11600, AT2G11610, AT2G11626, AT2G11630, AT2G11640, AT2G11651, AT2G11660, AT2G11690, AT2G11720, AT2G11740, AT2G11778, AT2G11820, AT2G11830, AT2G11840, AT2G11851, AT2G11891, AT2G11910, AT2G11950, AT2G11970, AT2G12060, AT2G12230, AT2G12290, AT2G12320, AT2G12325, AT2G12340,
AT2G12345, AT2G12385, AT2G12390, AT2G12405, AT2G12407, AT2G12408, AT2G12420, AT2G12440, AT2G12460, AT2G12461, AT2G12462, AT2G12470, AT2G12475, AT2G12557, AT2G12580, AT2G12590, AT2G12600, AT2G12640, AT2G12646, AT2G12650, AT2G12660, AT2G12685, AT2G12720, AT2G12730, AT2G12770,
AT2G12810, AT2G12870, AT2G12890, AT2G12900, AT2G12910, AT2G13050, AT2G13090, AT2G13115, AT2G13116, AT2G13118, AT2G13140, AT2G13150, AT2G13170, AT2G13180, AT2G13270, AT2G13274, AT2G13280, AT2G13300, AT2G13310, AT2G13335, AT2G13363, AT2G13410, AT2G13422, AT2G13450, AT2G13470,
AT2G13480, AT2G13490, AT2G13500, AT2G13510, AT2G13520, AT2G13530, AT2G13542, AT2G13547, AT2G13580, AT2G13590, AT2G13630, AT2G13690, AT2G13700, AT2G13705, AT2G13706, AT2G13720, AT2G13740, AT2G13760, AT2G13840, AT2G13895, AT2G14000, AT2G14040, AT2G14045, AT2G14070, AT2G14090,
AT2G14130, AT2G14190, AT2G14200, AT2G14247, AT2G14255, AT2G14280, AT2G14370, AT2G14390, AT2G14400, AT2G14420, AT2G14430, AT2G14450, AT2G14460, AT2G14500, AT2G14520, AT2G14535, AT2G14550, AT2G14570, AT2G14590, AT2G14595, AT2G14600, AT2G14650, AT2G14692, AT2G14730, AT2G14760,
AT2G14793, AT2G14800, AT2G14843, AT2G14850, AT2G14860, AT2G14880, AT2G14950, AT2G14990, AT2G15017, AT2G15020, AT2G15025, AT2G15029, AT2G15060, AT2G15070, AT2G15128, AT2G15150, AT2G15160, AT2G15240, AT2G15250, AT2G15270, AT2G15280, AT2G15325, AT2G15340, AT2G15360, AT2G15380,
AT2G15410, AT2G15440, AT2G15500, AT2G15510, AT2G15520, AT2G15540, AT2G15590, AT2G15600, AT2G15710, AT2G15740, AT2G15750, AT2G15770, AT2G15780, AT2G15810, AT2G15815, AT2G15840, AT2G15860, AT2G15870, AT2G15880, AT2G15900, AT2G15950, AT2G15960, AT2G15980, AT2G16010, AT2G16015,
AT2G16019, AT2G16040, AT2G16050, AT2G16080, AT2G16140, AT2G16180, AT2G16190, AT2G16210, AT2G16220, AT2G16225, AT2G16250, AT2G16270, AT2G16290, AT2G16340, AT2G16365, AT2G16380, AT2G16405, AT2G16490, AT2G16505, AT2G16510, AT2G16520, AT2G16560, AT2G16586, AT2G16592, AT2G16610,
AT2G16630, AT2G16668, AT2G16676, AT2G16680, AT2G16690, AT2G16710, AT2G16750, AT2G16760, AT2G16800, AT2G16840, AT2G16860, AT2G16880, AT2G16900, AT2G16940, AT2G16955, AT2G16980, AT2G16990, AT2G17000, AT2G17033, AT2G17050, AT2G17055, AT2G17060, AT2G17110, AT2G17115, AT2G17140,
AT2G17170, AT2G17210, AT2G17280, AT2G17410, AT2G17477, AT2G17500, AT2G17556, AT2G17600, AT2G17610, AT2G17630, AT2G17650, AT2G17680, AT2G17787, AT2G17810, AT2G17830, AT2G17880, AT2G17920, AT2G17960, AT2G17970, AT2G18010, AT2G18090, AT2G18110, AT2G18162, AT2G18180, AT2G18196,
AT2G18240, AT2G18245, AT2G18270, AT2G18323, AT2G18340, AT2G18465, AT2G18490, AT2G18560, AT2G18630, AT2G18670, AT2G18750, AT2G18830, AT2G18840, AT2G18850, AT2G18860, AT2G18890, AT2G18900, AT2G18940, AT2G18969, AT2G18980, AT2G19050, AT2G19060, AT2G19080, AT2G19090, AT2G19100,
AT2G19120, AT2G19140, AT2G19150, AT2G19160, AT2G19180, AT2G19200, AT2G19210, AT2G19240, AT2G19270, AT2G19340, AT2G19360, AT2G19380, AT2G19385, AT2G19390, AT2G19400, AT2G19420, AT2G19460, AT2G19530, AT2G19550, AT2G19582, AT2G19610, AT2G19700, AT2G19710, AT2G19740, AT2G19750,
AT2G19806, AT2G19840, AT2G19880, AT2G19890, AT2G19910, AT2G19920, AT2G19930, AT2G19960, AT2G20030, AT2G20050, AT2G20060, AT2G20080, AT2G20100, AT2G20250, AT2G20270, AT2G20280, AT2G20320, AT2G20350, AT2G20360, AT2G20400, AT2G20410, AT2G20453, AT2G20460, AT2G20625, AT2G20650,
AT2G20670, AT2G20784, AT2G20790, AT2G20830, AT2G21010, AT2G21110, AT2G21120, AT2G21185, AT2G21190, AT2G21210, AT2G21230, AT2G21250, AT2G21290, AT2G21380, AT2G21385, AT2G21420, AT2G21430, AT2G21440, AT2G21460, AT2G21510, AT2G21530, AT2G21580, AT2G21640, AT2G21690, AT2G21840,
AT2G21905, AT2G21920, AT2G21960, AT2G22030, AT2G22088, AT2G22120, AT2G22145, AT2G22200, AT2G22201, AT2G22210, AT2G22230, AT2G22270, AT2G22320, AT2G22335, AT2G22350, AT2G22360, AT2G22420, AT2G22426, AT2G22482, AT2G22580, AT2G22590, AT2G22610, AT2G22660, AT2G22690, AT2G22750,
AT2G22760, AT2G22790, AT2G22795, AT2G22802, AT2G22821, AT2G22880, AT2G22890, AT2G22905, AT2G22930, AT2G22955, AT2G23020, AT2G23040, AT2G23060, AT2G23067, AT2G23093, AT2G23100, AT2G23120, AT2G23149, AT2G23160, AT2G23230, AT2G23300, AT2G23330, AT2G23348, AT2G23360, AT2G23390,
AT2G23440, AT2G23450, AT2G23520, AT2G23530, AT2G23690, AT2G23755, AT2G23790, AT2G23830, AT2G23834, AT2G23840, AT2G23860, AT2G23870, AT2G23890, AT2G23910, AT2G23970, AT2G24110, AT2G24130, AT2G24140, AT2G24160, AT2G24165, AT2G24240, AT2G24330, AT2G24340, AT2G24350, AT2G24440,
AT2G24480, AT2G24510, AT2G24545, AT2G24550, AT2G24560, AT2G24580, AT2G24600, AT2G24645, AT2G24660, AT2G24670, AT2G24683, AT2G24693, AT2G24696, AT2G24730, AT2G24748, AT2G24750, AT2G24760, AT2G24761, AT2G24800, AT2G24830, AT2G24870, AT2G24880, AT2G24950, AT2G24960, AT2G24990,
AT2G25015, AT2G25025, AT2G25052, AT2G25070, AT2G25185, AT2G25200, AT2G25220, AT2G25280, AT2G25305, AT2G25380, AT2G25390, AT2G25400, AT2G25420, AT2G25430, AT2G25550, AT2G25565, AT2G25590, AT2G25605, AT2G25640, AT2G25650, AT2G25670, AT2G25687, AT2G25697, AT2G25730, AT2G25760,
AT2G25780, AT2G25790, AT2G25800, AT2G25890, AT2G25910, AT2G25920, AT2G25964, AT2G25970, AT2G26030, AT2G26100, AT2G26110, AT2G26120, AT2G26135, AT2G26160, AT2G26200, AT2G26230, AT2G26270, AT2G26340, AT2G26500, AT2G26610, AT2G26680, AT2G26690, AT2G26692, AT2G26695, AT2G26720,
AT2G26780, AT2G26790, AT2G26800, AT2G26850, AT2G26940, AT2G27060, AT2G27080, AT2G27130, AT2G27160, AT2G27180, AT2G27200, AT2G27229, AT2G27240, AT2G27260, AT2G27285, AT2G27310, AT2G27315, AT2G27340, AT2G27375, AT2G27420, AT2G27430, AT2G27460, AT2G27500, AT2G27535, AT2G27540,
AT2G27580, AT2G27650, AT2G27700, AT2G27720, AT2G27730, AT2G27740, AT2G27770, AT2G27775, AT2G27780, AT2G27830, AT2G27850, AT2G27930, AT2G27950, AT2G27980, AT2G28030, AT2G28053, AT2G28060, AT2G28080, AT2G28090, AT2G28120, AT2G28130, AT2G28140, AT2G28150, AT2G28200, AT2G28220,
AT2G28310, AT2G28320, AT2G28330, AT2G28360, AT2G28370, AT2G28400, AT2G28426, AT2G28460, AT2G28507, AT2G28540, AT2G28590, AT2G28600, AT2G28605, AT2G28620, AT2G28660, AT2G28671, AT2G28680, AT2G28710, AT2G28720, AT2G28810, AT2G28870, AT2G28920, AT2G28940, AT2G28960, AT2G28970,
AT2G28980, AT2G28990, AT2G29010, AT2G29065, AT2G29070, AT2G29180, AT2G29240, AT2G29270, AT2G29280, AT2G29300, AT2G29310, AT2G29340, AT2G29500, AT2G29510, AT2G29605, AT2G29660, AT2G29679, AT2G29830, AT2G29840, AT2G29910, AT2G29920, AT2G29930, AT2G29995, AT2G30020, AT2G30032,
AT2G30060, AT2G30105, AT2G30115, AT2G30160, AT2G30230, AT2G30300, AT2G30380, AT2G30460, AT2G30530, AT2G30560, AT2G30600, AT2G30620, AT2G30660, AT2G30700, AT2G30710, AT2G30720, AT2G30740, AT2G30890, AT2G30933, AT2G30940, AT2G30942, AT2G30985, AT2G30990, AT2G31005, AT2G31018,
AT2G31035, AT2G31080, AT2G31090, AT2G31110, AT2G31130, AT2G31141, AT2G31218, AT2G31271, AT2G31370, AT2G31540, AT2G31670, AT2G31720, AT2G31725, AT2G31730, AT2G31790, AT2G31810, AT2G31820, AT2G31850, AT2G31902, AT2G31940, AT2G31945, AT2G31990, AT2G32020, AT2G32050, AT2G32090,
AT2G32160, AT2G32179, AT2G32240, AT2G32275, AT2G32280, AT2G32310, AT2G32315, AT2G32340, AT2G32360, AT2G32430, AT2G32450, AT2G32470, AT2G32490, AT2G32500, AT2G32520, AT2G32550, AT2G32560, AT2G32580, AT2G32630, AT2G32640, AT2G32710, AT2G32730, AT2G32760, AT2G32788, AT2G32795,
AT2G32820, AT2G32850, AT2G32870, AT2G33000, AT2G33010, AT2G33160, AT2G33180, AT2G33190, AT2G33205, AT2G33250, AT2G33260, AT2G33280, AT2G33300, AT2G33320, AT2G33350, AT2G33360, AT2G33400, AT2G33430, AT2G33435, AT2G33490, AT2G33509, AT2G33550, AT2G33620, AT2G33630, AT2G33707,
AT2G33730, AT2G33760, AT2G33793, AT2G33830, AT2G33845, AT2G33890, AT2G33930, AT2G34000, AT2G34020, AT2G34030, AT2G34040, AT2G34140, AT2G34150, AT2G34160, AT2G34185, AT2G34186, AT2G34190, AT2G34200, AT2G34224, AT2G34230, AT2G34240, AT2G34310, AT2G34315, AT2G34330, AT2G34340,
AT2G34350, AT2G34370, AT2G34460, AT2G34510, AT2G34580, AT2G34585, AT2G34610, AT2G34620, AT2G34655, AT2G34670, AT2G34730, AT2G34740, AT2G34810, AT2G34835, AT2G34890, AT2G34970, AT2G35030, AT2G35070, AT2G35080, AT2G35090, AT2G35140, AT2G35170, AT2G35200, AT2G35220, AT2G35260,
AT2G35345, AT2G35360, AT2G35382, AT2G35390, AT2G35410, AT2G35585, AT2G35680, AT2G35733, AT2G35795, AT2G35850, AT2G35900, AT2G35945, AT2G36040, AT2G36053, AT2G36090, AT2G36240, AT2G36261, AT2G36295, AT2G36320, AT2G36350, AT2G36360, AT2G36410, AT2G36470, AT2G36500, AT2G36540,
AT2G36560, AT2G36632, AT2G36700, AT2G36724, AT2G36770, AT2G36780, AT2G36810, AT2G36835, AT2G36860, AT2G36916, AT2G36950, AT2G36970, AT2G37030, AT2G37035, AT2G37110, AT2G37120, AT2G37140, AT2G37160, AT2G37220, AT2G37230, AT2G37290, AT2G37370, AT2G37400, AT2G37420, AT2G37435,
AT2G37440, AT2G37470, AT2G37478, AT2G37480, AT2G37510, AT2G37520, AT2G37530, AT2G37585, AT2G37600, AT2G37660, AT2G37670, AT2G37700, AT2G37730, AT2G37750, AT2G37780, AT2G37820, AT2G37840, AT2G37870, AT2G37890, AT2G37900, AT2G37910, AT2G37950, AT2G37960, AT2G37990, AT2G38010,
AT2G38090, AT2G38180, AT2G38250, AT2G38300, AT2G38330, AT2G38370, AT2G38410, AT2G38430, AT2G38465, AT2G38480, AT2G38510, AT2G38570, AT2G38580, AT2G38610, AT2G38630, AT2G38640, AT2G38646, AT2G38695, AT2G38710, AT2G38790, AT2G38800, AT2G38820, AT2G38870, AT2G38950, AT2G38970,
AT2G39000, AT2G39170, AT2G39210, AT2G39240, AT2G39320, AT2G39360, AT2G39390, AT2G39400, AT2G39410, AT2G39430, AT2G39520, AT2G39530, AT2G39560, AT2G39580, AT2G39590, AT2G39630, AT2G39650, AT2G39710, AT2G39782, AT2G39795, AT2G39805, AT2G39855, AT2G39870, AT2G39910, AT2G39920,
AT2G39980, AT2G40004, AT2G40008, AT2G40081, AT2G40110, AT2G40116, AT2G40120, AT2G40130, AT2G40200, AT2G40230, AT2G40240, AT2G40260, AT2G40270, AT2G40290, AT2G40316, AT2G40360, AT2G40390, AT2G40430, AT2G40460, AT2G40500, AT2G40510, AT2G40520, AT2G40530, AT2G40560, AT2G40570,
AT2G40580, AT2G40630, AT2G40680, AT2G40720, AT2G40765, AT2G40802, AT2G40910, AT2G40980, AT2G40995, AT2G41060, AT2G41120, AT2G41150, AT2G41160, AT2G41170, AT2G41178, AT2G41190, AT2G41225, AT2G41231, AT2G41250, AT2G41270, AT2G41410, AT2G41440, AT2G41450, AT2G41475, AT2G41480,
AT2G41570, AT2G41580, AT2G41610, AT2G41620, AT2G41670, AT2G41730, AT2G41760, AT2G41790, AT2G41810, AT2G41830, AT2G41840, AT2G41890, AT2G41905, AT2G41910, AT2G41945, AT2G41970, AT2G42030, AT2G42050, AT2G42100, AT2G42110, AT2G42130, AT2G42140, AT2G42150, AT2G42180, AT2G42190,
AT2G42220, AT2G42230, AT2G42270, AT2G42290, AT2G42300, AT2G42310, AT2G42320, AT2G42360, AT2G42370, AT2G42460, AT2G42470, AT2G42480, AT2G42485, AT2G42640, AT2G42650, AT2G42660, AT2G42700, AT2G42710, AT2G42720, AT2G42730, AT2G42780, AT2G42835, AT2G42885, AT2G42900, AT2G42920,
AT2G42940, AT2G42950, AT2G42955, AT2G42960, AT2G42990, AT2G43030, AT2G43160, AT2G43180, AT2G43220, AT2G43230, AT2G43255, AT2G43261, AT2G43270, AT2G43280, AT2G43340, AT2G43371, AT2G43450, AT2G43470, AT2G43490, AT2G43535, AT2G43540, AT2G43550, AT2G43600, AT2G43610, AT2G43640,
AT2G43660, AT2G43670, AT2G43700, AT2G43720, AT2G43740, AT2G43760, AT2G43795, AT2G43850, AT2G43870, AT2G43880, AT2G43890, AT2G44030, AT2G44060, AT2G44065, AT2G44120, AT2G44130, AT2G44200, AT2G44220, AT2G44330, AT2G44360, AT2G44420, AT2G44500, AT2G44730, AT2G44735, AT2G44780,
AT2G44820, AT2G44920, AT2G44925, AT2G44940, AT2G45040, AT2G45135, AT2G45220, AT2G45300, AT2G45500, AT2G45530, AT2G45590, AT2G45610, AT2G45620, AT2G45630, AT2G45670, AT2G45695, AT2G45700, AT2G45730, AT2G45840, AT2G45850, AT2G46060, AT2G46192, AT2G46200, AT2G46220, AT2G46250,
AT2G46360, AT2G46375, AT2G46494, AT2G46535, AT2G46550, AT2G46560, AT2G46600, AT2G46662, AT2G46670, AT2G46690, AT2G46780, AT2G46810, AT2G46900, AT2G46915, AT2G46930, AT2G46995, AT2G47020, AT2G47090, AT2G47120, AT2G47150, AT2G47210, AT2G47330, AT2G47350, AT2G47390, AT2G47550,
AT2G47560, AT2G47570, AT2G47670, AT2G47690, AT2G47740, AT2G47970, AT2G48000, AT2G48030, AT2G48060, AT2G48075, AT2G48100, AT3G01015, AT3G01085, AT3G01175, AT3G01190, AT3G01230, AT3G01250, AT3G01260, AT3G01300, AT3G01316, AT3G01322, AT3G01326, AT3G01329, AT3G01345, AT3G01350,
AT3G01380, AT3G01410, AT3G01430, AT3G01472, AT3G01490, AT3G01560, AT3G01620, AT3G01690, AT3G01750, AT3G01790, AT3G01830, AT3G01850, AT3G01860, AT3G01890, AT3G01961, AT3G02080, AT3G02242, AT3G02250, AT3G02270, AT3G02300, AT3G02330, AT3G02370, AT3G02400, AT3G02430, AT3G02490,
AT3G02500, AT3G02555, AT3G02560, AT3G02620, AT3G02645, AT3G02650, AT3G02750, AT3G02790, AT3G02900, AT3G03000, AT3G03040, AT3G03080, AT3G03160, AT3G03210, AT3G03230, AT3G03240, AT3G03270, AT3G03290, AT3G03350, AT3G03360, AT3G03440, AT3G03460, AT3G03500, AT3G03610, AT3G03620,
AT3G03670, AT3G03776, AT3G03790, AT3G03852, AT3G03855, AT3G03870, AT3G03880, AT3G03890, AT3G03990, AT3G04000, AT3G04020, AT3G04150, AT3G04160, AT3G04184, AT3G04230, AT3G04270, AT3G04310, AT3G04330, AT3G04350, AT3G04390, AT3G04445, AT3G04525, AT3G04550, AT3G04560, AT3G04600,
AT3G04700, AT3G04721, AT3G04750, AT3G04840, AT3G04854, AT3G04920, AT3G04980, AT3G05050, AT3G05080, AT3G05110, AT3G05130, AT3G05150, AT3G05155, AT3G05160, AT3G05170, AT3G05220, AT3G05327, AT3G05390, AT3G05400, AT3G05410, AT3G05415, AT3G05430, AT3G05460, AT3G05500, AT3G05525,
AT3G05560, AT3G05570, AT3G05625, AT3G05640, AT3G05670, AT3G05675, AT3G05685, AT3G05725, AT3G05727, AT3G05730, AT3G05741, AT3G05755, AT3G05760, AT3G05770, AT3G05810, AT3G05830, AT3G05835, AT3G05860, AT3G05900, AT3G05910, AT3G05936, AT3G05940, AT3G05950, AT3G06000, AT3G06070,
AT3G06090, AT3G06130, AT3G06145, AT3G06150, AT3G06160, AT3G06240, AT3G06330, AT3G06410, AT3G06433, AT3G06435, AT3G06480, AT3G06520, AT3G06530, AT3G06570, AT3G06600, AT3G06630, AT3G06640, AT3G06690, AT3G06750, AT3G06760, AT3G06778, AT3G06840, AT3G06868, AT3G06870, AT3G06880,
AT3G06920, AT3G06962, AT3G06980, AT3G07030, AT3G07070, AT3G07140, AT3G07150, AT3G07230, AT3G07260, AT3G07270, AT3G07273, AT3G07280, AT3G07290, AT3G07310, AT3G07340, AT3G07350, AT3G07380, AT3G07400, AT3G07440, AT3G07550, AT3G07565, AT3G07600, AT3G07620, AT3G07660, AT3G07670,
AT3G07690, AT3G07730, AT3G07790, AT3G07820, AT3G07830, AT3G07900, AT3G07910, AT3G07920, AT3G07950, AT3G08505, AT3G08520, AT3G08620, AT3G08740, AT3G08762, AT3G08810, AT3G08870, AT3G08890, AT3G08930, AT3G08960, AT3G08990, AT3G09020, AT3G09032, AT3G09050, AT3G09080, AT3G09085,
AT3G09100, AT3G09140, AT3G09160, AT3G09162, AT3G09250, AT3G09310, AT3G09375, AT3G09450, AT3G09470, AT3G09510, AT3G09580, AT3G09700, AT3G09730, AT3G09830, AT3G09850, AT3G09863, AT3G09925, AT3G09930, AT3G09990, AT3G10020, AT3G10035, AT3G10060, AT3G10116, AT3G10120, AT3G10180,
AT3G10240, AT3G10290, AT3G10310, AT3G10320, AT3G10405, AT3G10430, AT3G10460, AT3G10470, AT3G10530, AT3G10590, AT3G10610, AT3G10630, AT3G10820, AT3G10840, AT3G10900, AT3G10910, AT3G10912, AT3G10915, AT3G10930, AT3G10986, AT3G11100, AT3G11120, AT3G11150, AT3G11160, AT3G11210,
AT3G11230, AT3G11290, AT3G11310, AT3G11380, AT3G11385, AT3G11405, AT3G11415, AT3G11420, AT3G11450, AT3G11460, AT3G11470, AT3G11505, AT3G11580, AT3G11673, AT3G11680, AT3G11690, AT3G11720, AT3G11773, AT3G11780, AT3G11800, AT3G11870, AT3G11960, AT3G11964, AT3G12010, AT3G12012,
AT3G12030, AT3G12040, AT3G12130, AT3G12170, AT3G12210, AT3G12260, AT3G12320, AT3G12350, AT3G12390, AT3G12410, AT3G12460, AT3G12510, AT3G12545, AT3G12585, AT3G12590, AT3G12640, AT3G12650, AT3G12775, AT3G12830, AT3G12835, AT3G12850, AT3G12870, AT3G12880, AT3G12915, AT3G12930,
AT3G12940, AT3G12950, AT3G12977, AT3G12981, AT3G13000, AT3G13061, AT3G13062, AT3G13120, AT3G13140, AT3G13160, AT3G13175, AT3G13180, AT3G13210, AT3G13225, AT3G13228, AT3G13230, AT3G13260, AT3G13270, AT3G13280, AT3G13340, AT3G13350, AT3G13370, AT3G13430, AT3G13433, AT3G13435,
AT3G13480, AT3G13500, AT3G13525, AT3G13560, AT3G13580, AT3G13590, AT3G13594, AT3G13600, AT3G13610, AT3G13662, AT3G13674, AT3G13700, AT3G13740, AT3G13760, AT3G13780, AT3G13800, AT3G13830, AT3G13840, AT3G13898, AT3G13900, AT3G13940, AT3G13990, AT3G14025, AT3G14030, AT3G14040,
AT3G14120, AT3G14170, AT3G14190, AT3G14240, AT3G14260, AT3G14280, AT3G14320, AT3G14360, AT3G14431, AT3G14517, AT3G14560, AT3G14600, AT3G14670, AT3G14700, AT3G14710, AT3G14830, AT3G14840, AT3G14880, AT3G14920, AT3G14960, AT3G14970, AT3G14981, AT3G15040, AT3G15080, AT3G15090,
AT3G15115, AT3G15130, AT3G15160, AT3G15220, AT3G15260, AT3G15280, AT3G15300, AT3G15330, AT3G15358, AT3G15359, AT3G15395, AT3G15410, AT3G15430, AT3G15450, AT3G15470, AT3G15490, AT3G15520, AT3G15530, AT3G15570, AT3G15600, AT3G15630, AT3G15650, AT3G15700, AT3G15710, AT3G15770,
AT3G15830, AT3G15900, AT3G15920, AT3G15930, AT3G15980, AT3G16020, AT3G16060, AT3G16120, AT3G16175, AT3G16180, AT3G16210, AT3G16220, AT3G16230, AT3G16280, AT3G16300, AT3G16310, AT3G16350, AT3G16432, AT3G16560, AT3G16580, AT3G16660, AT3G16670, AT3G16710, AT3G16740, AT3G16760,
AT3G16780, AT3G16800, AT3G16840, AT3G16850, AT3G16851, AT3G16930, AT3G17050, AT3G17070, AT3G17090, AT3G17110, AT3G17130, AT3G17140, AT3G17290, AT3G17340, AT3G17350, AT3G17365, AT3G17380, AT3G17410, AT3G17430, AT3G17450, AT3G17500, AT3G17520, AT3G17540, AT3G17570, AT3G17580,
AT3G17620, AT3G17712, AT3G17750, AT3G17800, AT3G17830, AT3G17890, AT3G17940, AT3G18120, AT3G18170, AT3G18180, AT3G18235, AT3G18250, AT3G18282, AT3G18300, AT3G18350, AT3G18430, AT3G18450, AT3G18500, AT3G18535, AT3G18760, AT3G18773, AT3G18860, AT3G18930, AT3G18955, AT3G19035,
AT3G19070, AT3G19080, AT3G19100, AT3G19240, AT3G19274, AT3G19310, AT3G19340, AT3G19360, AT3G19370, AT3G19390, AT3G19400, AT3G19470, AT3G19480, AT3G19500, AT3G19520, AT3G19530, AT3G19540, AT3G19550, AT3G19610, AT3G19615, AT3G19663, AT3G19780, AT3G19790, AT3G19810, AT3G19850,
AT3G19890, AT3G19895, AT3G19900, AT3G19910, AT3G19920, AT3G20010, AT3G20150, AT3G20200, AT3G20230, AT3G20240, AT3G20280, AT3G20362, AT3G20395, AT3G20510, AT3G20541, AT3G20557, AT3G20610, AT3G20640, AT3G20650, AT3G20655, AT3G20680, AT3G20700, AT3G20705, AT3G20720, AT3G20760,
AT3G20790, AT3G20885, AT3G20975, AT3G20978, AT3G20980, AT3G21000, AT3G21010, AT3G21040, AT3G21210, AT3G21300, AT3G21330, AT3G21340, AT3G21360, AT3G21380, AT3G21390, AT3G21400, AT3G21460, AT3G21465, AT3G21480, AT3G21481, AT3G21530, AT3G21570, AT3G21650, AT3G21690, AT3G21710,
AT3G21791, AT3G21810, AT3G21920, AT3G21950, AT3G21960, AT3G21965, AT3G22030, AT3G22057, AT3G22136, AT3G22150, AT3G22160, AT3G22183, AT3G22210, AT3G22220, AT3G22240, AT3G22250, AT3G22260, AT3G22270, AT3G22430, AT3G22436, AT3G22450, AT3G22470, AT3G22492, AT3G22530, AT3G22550,
AT3G22570, AT3G22660, AT3G22730, AT3G22750, AT3G22770, AT3G22800, AT3G22845, AT3G22850, AT3G22920, AT3G22940, AT3G22961, AT3G22968, AT3G22970, AT3G22980, AT3G23080, AT3G23085, AT3G23090, AT3G23160, AT3G23170, AT3G23171, AT3G23180, AT3G23245, AT3G23255, AT3G23260, AT3G23270,
AT3G23310, AT3G23350, AT3G23360, AT3G23420, AT3G23450, AT3G23480, AT3G23510, AT3G23530, AT3G23540, AT3G23550, AT3G23600, AT3G23620, AT3G23645, AT3G23650, AT3G23685, AT3G23740, AT3G23760, AT3G23840, AT3G23860, AT3G23880, AT3G23900, AT3G23950, AT3G23960, AT3G23970, AT3G24000,
AT3G24030, AT3G24065, AT3G24080, AT3G24093, AT3G24110, AT3G24130, AT3G24180, AT3G24190, AT3G24200, AT3G24216, AT3G24230, AT3G24250, AT3G24255, AT3G24260, AT3G24360, AT3G24420, AT3G24450, AT3G24490, AT3G24506, AT3G24513, AT3G24516, AT3G24518, AT3G24530, AT3G24542, AT3G24612,
AT3G24670, AT3G24680, AT3G24690, AT3G24700, AT3G24715, AT3G24760, AT3G24870, AT3G25030, AT3G25130, AT3G25160, AT3G25190, AT3G25210, AT3G25225, AT3G25280, AT3G25290, AT3G25400, AT3G25410, AT3G25480, AT3G25510, AT3G25580, AT3G25597, AT3G25600, AT3G25610, AT3G25630, AT3G25660,
AT3G25700, AT3G25719, AT3G25725, AT3G25750, AT3G25790, AT3G25795, AT3G25805, AT3G25840, AT3G25880, AT3G25910, AT3G25990, AT3G26000, AT3G26010, AT3G26020, AT3G26100, AT3G26130, AT3G26235, AT3G26240, AT3G26340, AT3G26390, AT3G26430, AT3G26445, AT3G26480, AT3G26486, AT3G26490,
AT3G26511, AT3G26530, AT3G26539, AT3G26560, AT3G26561, AT3G26580, AT3G26590, AT3G26605, AT3G26614, AT3G26630, AT3G26700, AT3G26720, AT3G26730, AT3G26742, AT3G26750, AT3G26775, AT3G26782, AT3G26805, AT3G26855, AT3G26860, AT3G26880, AT3G26920, AT3G26930, AT3G26934, AT3G27140,
AT3G27200, AT3G27210, AT3G27220, AT3G27230, AT3G27240, AT3G27250, AT3G27270, AT3G27321, AT3G27325, AT3G27327, AT3G27331, AT3G27360, AT3G27410, AT3G27425, AT3G27450, AT3G27510, AT3G27520, AT3G27570, AT3G27590, AT3G27600, AT3G27610, AT3G27640, AT3G27680, AT3G27700, AT3G27870,
AT3G27880, AT3G27883, AT3G27906, AT3G27965, AT3G27968, AT3G27999, AT3G28010, AT3G28020, AT3G28040, AT3G28153, AT3G28160, AT3G28170, AT3G28190, AT3G28193, AT3G28200, AT3G28216, AT3G28220, AT3G28260, AT3G28270, AT3G28280, AT3G28295, AT3G28350, AT3G28370, AT3G28400, AT3G28412,
AT3G28420, AT3G28450, AT3G28480, AT3G28490, AT3G28500, AT3G28530, AT3G28540, AT3G28560, AT3G28580, AT3G28600, AT3G28674, AT3G28690, AT3G28705, AT3G28715, AT3G28720, AT3G28760, AT3G28770, AT3G28780, AT3G28820, AT3G28830, AT3G28850, AT3G28855, AT3G28865, AT3G28870, AT3G28880
